Organism: Homo sapiens
Source: ChEA3 tissue library, heart
Content: genes co-expressed with the factor in samples of this tissue

Co-expressed genes (300):
PPATP2, PRSS3P5, RPS15AP3, RP11-68D16.2, CTD-2651C21.3, OR7E24, H2BW1, RP11-398J16.1, RP11-314A15.2, TAAR3P, SEPTIN14P1, RP11-65B23.3, OR8B6P, MTND5P21, TRIM49C, RPL35AP33, LCE1C, OR5J2, AC006335.6, OR4B1, CARS1P1, DEFT1P, RP11-120J4.1, LCE2B, KPLCE,
OR10J5, HMGB3P5, AC108059.2, GU182351.10, PRAMEF31P, RP11-143N13.4, RP11-642E20.5, RP11-131O15.2, IGKV6D-41, RP4-736I12.1, TRBV5-5, IL36A, PRELID3BP3, OR5K4, RBMY1HP, EIF4BP1, RP11-555K12.2, AP000351.13, FAM8A2P, GU182357.6, MICOS10P2, RP11-326I11.1, OR10G1P, RP11-1267H10.3, BAGE5,
RP11-366M4.12, RP11-160N1.8, IGKV2OR2-2, RP11-815J4.5, RPL23AP94, POTEA, PIGPP3, RPS20P1, AC010095.6, RAD23BP2, SPRR2C, RPLP2P1, RP11-758G22.1, RP11-478H13.4, AC073135.4, AC144838.3, TRAJ36, AC006328.9, OFD1P3Y, FAF2P1, FOXN3P1, PCMTD1P3, ILF2P2, MTND1P18, RP5-1033H2.1,
CYCSP48, AC004074.4, AMELY, RP4-724P12.1, GTF2IP3, RP11-958J22.2, ATP5PBP2, HELT, RP1-85D24.2, CKS1BP5, CHCHD4P4, RP11-216N14.10, RP11-252C24.2, RP11-467N20.7, OR6B1, H3P41, UBE2WP1, ATP5MC1P6, ERHP2, RCC2P8, RPS7P13, RP11-164N20.2, RP11-7F18.1, HPRT1P3, RP5-1024G6.9,
RP1-276J11.2, RP11-107C16.2, GLUD1P4, CTD-2028E8.1, RPL23P11, RP11-575M4.1, RP11-265G8.3, RP11-146E23.2, CST13P, RP11-322A17.1, BLOC1S2P1, RPL12P34, ZNHIT1P1, VTA1P2, IGKV1OR2-6, RP11-312A15.3, HSPE1P16, CTD-2060F24.1, OR9L1P, FAM231A, RBMY2XP, HSPD1P15, RP1-90J4.3, RP11-396C23.3, OR7E111P,
PGGT1BP2, RP1-37N7.5, USP12PX, HMGN2P21, BCRP9, TMBIM7P, RP11-510I6.3, OR13C3, CTD-2503O16.3, CEACAM18, PRPF38AP1, SPATA31A1, RP11-344N17.12, VTI1BP3, ARL5AP4, RP11-434D2.11, RP1-203C2.4, SNRPCP15, RP1-72E17.2, IGBP1P5, HMGB3P11, RP11-104C4.2, CYP4F23P, RP11-804M7.2, SEPHS1P7,
AC079199.2, KB-1410C5.4, RP11-479G22.7, RP11-220D10.1, AP000351.4, DPPA2P2, RP4-785J1.1, RP4-801G22.2, TRBJ2-4, CTD-2132H18.3, HNRNPA1P18, RP11-395B20.2, GKN3P, GOLGA6L11P, AC006989.2, IGKV2OR2-1, RP11-325O24.1, RP11-325O24.2, ARL2BPP2, RP11-76H14.5, TRBJ2-6, RP13-362E11.3, CTD-2017D15.1, RPL12P46, TRBV3-1,
RP3-389A20.2, IGKV2OR22-4, MTCO3P27, RP11-361A23.3, RP11-438O11.1, NCOR1P2, CDK5P1, PHF2P2, PFN3, CTD-2377D24.2, IGHV1OR15-3, UBE2V2P1, KRTAP4-6, PTP4A1P7, AC016727.3, EIF4EP5, RP11-290L1.7, PHKBP1, KRT84, TUBB8P10, RP11-164C12.1, AC092933.3, CTD-2533K21.3, RP11-12N13.1, CTD-2195M18.2,
RP11-393K19.1, AC002314.4, AC011998.4, FKBP4P8, AC132479.4, CTD-2008P7.7, RP11-76E17.1, RPL12P3, OR2M1P, RP5-1128N12.2, FARSBP1, CTD-2533K21.1, MTND1P26, RP11-343B22.2, RIOK3P1, CYP4F9P, RP11-143E21.1, RP11-22K10.1, RP11-521P1.1, RP11-585K6.2, RP11-688D15.1, RP11-715L17.1, RP13-483F6.2, NAP1L4P2, UBE2V1P8,
KB-1582A10.1, RP11-616M22.9, SAPCD2P4, OR2AJ1, RP13-313G19.2, AC079767.3, ARL6IP1P1, RP11-339D20.1, ALG1L14P, CTD-2347I17.1, KLF3P2, OR5G5P, PSMC1P13, USP9YP2, OR7E25P, OR7E1P, RP11-1H8.6, FAM8A3P, RPS3AP52, CKS1BP6, HSPE1P23, B3GNT2P1, AC026185.1, CYCTP, CFTRP1,
APOOP3, HOXA10-HOXA9, PPY2P, AC008834.2, RP11-216P16.4, RP11-42I10.3, RP11-335M9.1, RP11-434J24.2, MTND1P30, SMC4P1, AC012075.1, BNIP3P2, CH17-223I5.1, GS1-388B5.5, LL22NC03-22A12.12, OR4D7P, RP11-101K23.1, RP11-175M2.1, RP11-186O14.7, RP11-485B17.5, SMR3A, RP11-552J9.11, TRBV7-5, AGGF1P4, ARAFP3,
CXCL1P1, FXYD6P3, GTF2F2P2, LL22NC03-84E4.13, MRPS17P3, PAXBP1P1, PTP4A1P5, RP11-252O18.2, RP11-267M23.7, RP11-348M3.6, RP11-552J9.6, RP11-583F24.6, RP5-891H21.1, RPL12P50, TMEM167AP1, ZNF736P6Y, SUMO1P1, ABHD17AP8, AF277315.19, CBX1P5, CBX3P8, OR6S1, PNPLA4P1, RP11-157B13.1, RP11-157B13.14

Transcription factor: ZNF705D (zinc finger protein 705D)
